pyridoxal 5'-phosphate salvage (GO:0009443)
Mus musculus, miEAA, GO Annotations indirect mature

microRNAs (37):
- mmu-miR-1195
- mmu-miR-1199-5p
- mmu-miR-1896
- mmu-miR-1933-3p
- mmu-miR-1b-5p
- mmu-miR-297b-3p
- mmu-miR-298-5p
- mmu-miR-3076-5p
- mmu-miR-3089-5p
- mmu-miR-3100-3p
- mmu-miR-3105-3p
- mmu-miR-374c-5p
- mmu-miR-431-5p
- mmu-miR-466a-3p
- mmu-miR-466b-3p
- mmu-miR-466c-3p
- mmu-miR-466d-3p
- mmu-miR-466d-5p
- mmu-miR-466e-3p
- mmu-miR-466i-5p
- mmu-miR-466k
- mmu-miR-466m-3p
- mmu-miR-466n-3p
- mmu-miR-466o-3p
- mmu-miR-466p-3p
- mmu-miR-467g
- mmu-miR-542-3p
- mmu-miR-665-3p
- mmu-miR-669e-5p
- mmu-miR-669m-3p
- mmu-miR-679-5p
- mmu-miR-703
- mmu-miR-706
- mmu-miR-709
- mmu-miR-804
- mmu-miR-876-5p
- mmu-miR-881-3p
